Regulator (lncRNA or gene): MCTP1-AS1 (MCTP1 antisense RNA 1)
Species: Homo sapiens
Database: LncTarD

Negatively regulated targets (1):
- miR-650: Endometrial cancer, sponge, epithelial to mesenchymal transition(+); PMID 33568915
